EIF3A
Homo sapiens, miEAA, miRTarBase mature

microRNAs (7):
- hsa-let-7c-5p
- hsa-miR-155-5p
- hsa-miR-16-5p
- hsa-miR-18a-3p
- hsa-miR-484
- hsa-miR-488-3p
- hsa-miR-92b-3p
